Disease: asthma-related traits, susceptibility to, 2
Species: Homo sapiens
Database: GenCC gene-disease validity submissions
Identifier: MONDO:0012067

Genes (1):
- NPSR1 (neuropeptide S receptor 1): limited (autosomal dominant, PanelApp Australia) PMID:31619542
